# PMC6754917-4202563.f1.docx-0-AURKB AURKB

Organism: Homo sapiens
Source: Enrichr library Rummagene kinases
Set type: gene sets mined from supplementary tables of open-access papers
Resource: https://rummagene.com/

Genes (20):
- CAMK1 (calcium/calmodulin dependent protein kinase I)
- CA12 (carbonic anhydrase 12)
- CA7 (carbonic anhydrase 7)
- CA2 (carbonic anhydrase 2)
- CA5A (carbonic anhydrase 5A)
- BCL2L1 (BCL2 like 1)
- CA3 (carbonic anhydrase 3)
- BLK (BLK proto-oncogene, Src family tyrosine kinase)
- CA5B (carbonic anhydrase 5B)
- CALM1 (calmodulin 1)
- CAMKK2 (calcium/calmodulin dependent protein kinase kinase 2)
- CA14 (carbonic anhydrase 14)
- CA1 (carbonic anhydrase 1)
- AURKC (aurora kinase C)
- CA13 (carbonic anhydrase 13)
- CCNA2 (cyclin A2)
- CASP3 (caspase 3)
- BCL2 (BCL2 apoptosis regulator)
- BCHE (butyrylcholinesterase)
- CA9 (carbonic anhydrase 9)

Study: PMC6754917
